leukocyte mediated immunity
Macaca mulatta, Gene Ontology annotations

Any process involved in the carrying out of an immune response by a leukocyte.

Identifier: GO:0002443
Synonyms: immune cell effector process; immune cell mediated immunity; leucocyte immune effector process; leucocyte mediated immunity; leukocyte immune effector process
Parent terms: is a immune effector process
Child terms with annotated genes: leukocyte mediated cytotoxicity (47); myeloid leukocyte mediated immunity (36); lymphocyte mediated immunity (131)
Aspect: biological process
Evidence codes: IEA electronic annotation

Genes annotated directly (2):
- PIK3CB (phosphatidylinositol-4,5-bisphosphate 3-kinase catalytic subunit beta): involved in, IEA
- PIK3CD (phosphatidylinositol-4,5-bisphosphate 3-kinase catalytic subunit delta): involved in, IEA

Further genes annotated to more specific terms (157):
A0A0B4J1D2, A0A1D5Q4P2, A0A1D5Q4U0, A0A1D5Q6P8, A0A1D5QG59, A0A1D5QWN5, A0A5F7Z831, A0A5F7Z919, A0A5F7ZBK1, A0A5F7ZCW9, A0A5F7ZFP0, A0A5F7ZGG3, A0A5F7ZIK9, A0A5F7ZK07, A0A5F7ZKJ6, A0A5F7ZLX2, A0A5F7ZNN1, A0A5F7ZPD6, A0A5F7ZPE0, A0A5F7ZSD1, A0A5F7ZT89, A0A5F7ZUR1, A0A5F7ZVF3, A0A5F7ZWI2, A0A5F7ZX70,
A0A5F7ZYH7, A0A5F8A442, A0A5F8A587, A0A5F8A5J1, A0A5F8A5V0, A0A5F8A8G1, A0A5F8AB97, A0A5F8ABZ4, A0A5F8AD47, A0A5F8AD54, A0A5F8ADS5, A0A5F8AF16, A0A5F8AGS5, A0A5F8AH97, A0A5F8AHQ4, A0A5F8AK35, A0A5F8AKA0, A0A5F8AL51, A0A5F8APD5, A0A5F8ATP7, AIRE, ANXA3, ARG1, AZU1, BATF,
BTN3A3, C1QB, C1QC, C1S, C4BPA, C5, CARD9, CCL3, CD19, CD2, CD226, CD40, CD40LG, CD46, CD81, CD8A, CEBPG, CLNK, CORO1A, CR1, CR1L, CR2, CSF2RB, CTSC, CTSH,
DAO, ELANE, EMP2, EXOSC3, F2, F6QQP0, F6S178, F7GMK4, F7HL06, FCER1A, FCER1G, FCER2, FCGR1A, FCGR2A, FCGR3, FCRLB, GNAI1, GNAQ, GRB2, GRP, GZMB, H9H2S9, H9H2V9, H9H333, H9H4Y2,
H9H523, H9H5G1, HCST, IGLL1, IL2RB, IL9R, IRAK4, JAG1, JAGN1, KIF5B, KIT, KLRC1, KLRC2, KLRD1, KLRK1, KMT2E, LOC106998081, LOC106999628, LOC694076, LOC694135, LOC694341, LOC694466, LOC694600, LOC714190, LYST,
MPO, MRGPRX2, MSH2, MYO1G, NBN, NECTIN2, NKG7, NR4A3, NXPE3, PCYOX1L, PCYT1A, PIK3R1, PLEKHM2, PRF1, PVR, RAB44, SANBR, SCN11A, SERPINB9, SLC11A1, SLC18A2, SNAP23, STX11, STXBP2, STXBP3,
TRAF3IP2, TREM1, VAMP7, VAMP8, VAV1, WDR1, ZP3
